Spermatozoa
Mus musculus, PanglaoDB

Organ: Reproductive
Germ layer: Mesoderm

Other markers (9):
Abca1, Abhd2, Gpr55, Hspa2, Hvcn1, Ldhc, Odf1, Prkaa2, Slc31a1
